Oliguria
Homo sapiens, DisGeNET, curated associations

UMLS: C0028961
Class: Disease or Syndrome

Associated genes (4):
- AVPR2 (arginine vasopressin receptor 2): score 0.30; CTD; 1 papers
- HBG2 (hemoglobin subunit gamma 2): score 0.30; CTD; 1 papers
- POMC (proopiomelanocortin): score 0.30; CTD; 1 papers
- UOX (urate oxidase (pseudogene)): score 0.30; CTD; 1 papers
